Organism: Schizosaccharomyces pombe
Source: Gene Ontology annotations
Aspect: molecular function
Further genes annotated only to more specific terms: 372
Evidence codes: IEA electronic annotation; TAS traceable author statement

Genes annotated directly (3):
- ppx1 (exopolyphosphatase): enables, IEA
- aps1 (diadenosine 5',5'''-p1,p6-hexaphosphate hydrolase Aps1): enables, IEA
- SPOM_SPAC11E3.10 (ER or Golgi multispanning membrane VanZ-like family protein): enables, TAS PMID:41020759

GO term: pyrophosphatase activity
Catalysis of the hydrolysis of a pyrophosphate bond (diphosphate bond) between two phosphate groups.
Identifier: GO:0016462
Parent terms: is a hydrolase activity, acting on acid anhydrides, in phosphorus-containing anhydrides
Child terms with annotated genes: endopolyphosphatase activity (2); diacylglycerol diphosphate phosphatase activity (1); apyrase activity (1); exopolyphosphatase activity (3); inorganic diphosphate phosphatase activity (5); dinucleotide phosphatase activity (2); phosphoribosyl-ATP diphosphatase activity (1); diphosphoinositol-polyphosphate diphosphatase activity (3); bis(5'-nucleosyl)-tetraphosphatase activity (2); coenzyme A diphosphatase activity (3); nucleoside diphosphate phosphatase activity (3); ribonucleoside triphosphate phosphatase activity (347); DNA 5'-adenosine monophosphate hydrolase activity (1); mRNA 5'-diphosphatase activity (1); bis(5'-adenosyl)-hexaphosphatase activity (1); bis(5'-adenosyl)-pentaphosphatase activity (1); nucleoside triphosphate diphosphatase activity (5); ADP-ribose diphosphatase activity (1); bis(5'-adenosyl)-triphosphatase activity (1); isoprenoid diphosphate phosphatase activity (1); RNA NAD-cap (NMN-forming) hydrolase activity (1); DNA-3'-diphospho-5'-guanosine diphosphatase activity (1); mRNA 5'-triphosphate monophosphatase activity (1); 5'-(N(7)-methyl 5'-triphosphoguanosine)-[mRNA] diphosphatase activity (2); 5'-(N(7)-methylguanosine 5'-triphospho)-[mRNA] hydrolase activity (1)
